Positive Regulation of Adaptive Immune Response (GO:0002821)
Homo sapiens, Enrichr library GO Biological Process 2026

Set type: genes annotated to a Gene Ontology biological process
Resource: http://www.geneontology.org/

Genes (9):
- SASH3 (SAM and SH3 domain containing 3)
- EIF2AK4 (eukaryotic translation initiation factor 2 alpha kinase 4)
- SIRT1 (sirtuin 1)
- CD81 (CD81 molecule)
- PYCARD (PYD and CARD domain containing)
- AKIRIN2 (akirin 2)
- SKAP1 (src kinase associated phosphoprotein 1)
- FADD (Fas associated via death domain)
- IL6ST (interleukin 6 cytokine family signal transducer)
